# ML314

Organism: Homo sapiens
Source: Probes & Drugs

Targets (8):
- HRH1 (histamine receptor H1): biochemical pActivity 5.85
- HTR1A (5-hydroxytryptamine receptor 1A): biochemical pActivity 6.4
- HTR3A (5-hydroxytryptamine receptor 3A): biochemical pActivity 6.0
- HTR7 (5-hydroxytryptamine receptor 7): biochemical pActivity 6.03
- NTSR1 (neurotensin receptor 1): cellular pActivity 5.54
- OPRM1 (opioid receptor mu 1): biochemical pActivity 5.81
- SIGMAR1 (sigma receptor chaperone 1): biochemical pActivity 6.39
- TSPO (translocator protein): biochemical pActivity 5.59
